# anion channel activity (GO:0005253)

Organism: Danio rerio
Source: FishEnrichr library GO Molecular Function 2018
Set type: genes annotated to a Gene Ontology molecular function

Genes (46):
best1, best2, best4, clcc1, clcn2a, clcn2b, clic1, clic2, clic3, clic4, clic5a, gabra1, gabra2a, gabra3, gabra4, gabra5, gabra6a, gabra6b, gabrg1, gabrg2, glra1, glra2, glra3, glra4a, glra4b,
glrba, glrbb, lrrc18a, lrrc8aa, lrrc8ab, lrrc8c, lrrc8da, lrrc8db, lrrk2, pidd1, si:ch211-117c9, si:ch73-390b10, si:zfos-323e3, slc26a1, slc26a10, slc26a2, slc26a3.1, slc26a4, slc26a5, slc26a6.1, slc26a6l1
